Phenotype: partially posteriorized embryo
Species: Xenopus tropicalis
Database: Xenbase phenotype annotations
Description: A partially posteriorized embryo.
Identifier: XPO:0133349

Genes whose perturbation gives this phenotype (2):
- ctnnbl1 (catenin beta like 1): morpholino injection PMID:14745953
- hmgb3 (high mobility group box 3): morpholino injection PMID:14745953
